Griscelli syndrome type 2
Homo sapiens, Enrichr library Rare Diseases AutoRIF Gene Lists

Set type: genes associated with a disease
Resource: https://amp.pharm.mssm.edu/geneshot/

Genes (23):
- PRF1 (perforin 1)
- FCGR3B (Fc gamma receptor IIIb)
- RAB27A (RAB27A, member RAS oncogene family)
- JAK3 (Janus kinase 3)
- FHL3 (four and a half LIM domains 3)
- FHL2 (four and a half LIM domains 2)
- MLPH (melanophilin)
- AP3B1 (adaptor related protein complex 3 subunit beta 1)
- XIAP (X-linked inhibitor of apoptosis)
- MUC13 (mucin 13, cell surface associated)
- SCT (secretin)
- UNC13D (unc-13 homolog D)
- TNF (tumor necrosis factor)
- STX11 (syntaxin 11)
- MYO5A (myosin VA)
- LYST (lysosomal trafficking regulator)
- HAX1 (HCLS1 associated protein X-1)
- TYR (tyrosinase)
- STXBP2 (syntaxin binding protein 2)
- RAB3A (RAB3A, member RAS oncogene family)
- IDH1 (isocitrate dehydrogenase (NADP(+)) 1)
- GPI (glucose-6-phosphate isomerase)
- CCL5 (C-C motif chemokine ligand 5)
